Primary agammaglobulinemia
Homo sapiens, Enrichr library Rare Diseases AutoRIF Gene Lists

Set type: genes associated with a disease
Resource: https://amp.pharm.mssm.edu/geneshot/

Genes (110):
SERPING1, PI3, ADA, GAST, KIT, TEC, DOCK8, HP, CD40LG, TLR9, RELA, TLR2, HLA-A, TNF, CD79A, C5, CD27, CD83, TP53, POLE, LYN, JAK3, RAG2, SRI, APC,
IFNGR1, GRP, IKBKB, IL10, CR1, CD28, CYBB, BCR, CCR7, CD14, TLR4, C2, TNFRSF13B, CXCR4, AGA, NLRP3, SH2D1A, PIK3R1, CD69, ACTB, TXK, PIK3CG, CD19, PAX5, CD40,
DNMT3B, ITK, FOXP3, ELF4, BMX, TLE5, IL6, TLR7, AICDA, CD81, FAS, NODAL, STAT1, SRC, CD86, TLR8, ICOS, IGHM, STAR, IL2RG, CXCL12, MYD88, IL12RB1, RAG1, TYK2,
IL17C, ARHGEF1, CD79B, MYC, CARD11, CD34, BCL2L1, CDK4, MAL, PIK3CD, CD4, MSH5, ZAP70, BCL2, MCL1, XIAP, CD38, ABO, PREB, C3, TLR3, IL21R, VAV1, CD5, IKBKG,
BTK, LRBA, CA2, STAT3, IL1RN, BLNK, CIC, TNFSF13, EGF, SYK
